Organism: Xenopus laevis
Source: Alliance of Genome Resources disease annotations
Evidence codes: IEA electronic annotation

Associated genes (22):
- col5a1.S (collagen, type V, alpha 1 S homeolog): implicated via orthology, IEA based on COL5A1 (Hsa)
- slc39a13.S (solute carrier family 39 (zinc transporter), member 13 S homeolog): implicated via orthology, IEA based on SLC39A13 (Hsa)
- lox.L (lysyl oxidase L homeolog): implicated via orthology, IEA based on LOX (Hsa)
- lox.S (lysyl oxidase S homeolog): implicated via orthology, IEA based on LOX (Hsa)
- col5a2.S (collagen, type V, alpha 2 S homeolog): implicated via orthology, IEA based on COL5A2 (Hsa)
- adamts2.L (ADAM metallopeptidase with thrombospondin type 1 motif 2 L homeolog): implicated via orthology, IEA based on ADAMTS2 (Hsa)
- adamts2.S (ADAM metallopeptidase with thrombospondin type 1 motif 2 S homeolog): implicated via orthology, IEA based on ADAMTS2 (Hsa)
- tgfb1.S (transforming growth factor beta 1 S homeolog): marker via orthology, IEA based on TGFB1 (Hsa)
- b4galt7.L (xylosylprotein beta 1,4-galactosyltransferase, polypeptide 7 L homeolog): implicated via orthology, IEA based on B4GALT7 (Hsa)
- tnxb.L (tenascin XB L homeolog): implicated via orthology, IEA based on TNXB (Hsa)
- col5a2.L (collagen, type V, alpha 2 L homeolog): implicated via orthology, IEA based on COL5A2 (Hsa)
- col1a2.L (collagen type I alpha 2 L homeolog): implicated via orthology, IEA based on COL1A2 (Hsa)
- col1a2.S (collagen type I alpha 2 S homeolog): implicated via orthology, IEA based on COL1A2 (Hsa)
- tgfb1.L (transforming growth factor beta 1 L homeolog): marker via orthology, IEA based on TGFB1 (Hsa)
- b4galt7.S (xylosylprotein beta 1,4-galactosyltransferase, polypeptide 7 S homeolog): implicated via orthology, IEA based on B4GALT7 (Hsa)
- tnxb.S (tenascin XB S homeolog): implicated via orthology, IEA based on TNXB (Hsa)
- col3a1.L: implicated via orthology, IEA based on COL3A1 (Hsa)
- thbs2.S (thrombospondin 2 S homeolog): implicated via orthology, IEA based on THBS2 (Hsa)
- slc39a13.L (solute carrier family 39 (zinc transporter), member 13 L homeolog): implicated via orthology, IEA based on SLC39A13 (Hsa)
- col5a1.L (collagen, type V, alpha 1 L homeolog): implicated via orthology, IEA based on COL5A1 (Hsa)
- col3a1.S: implicated via orthology, IEA based on COL3A1 (Hsa)
- thbs2.L (thrombospondin 2 L homeolog): implicated via orthology, IEA based on THBS2 (Hsa)

Further genes annotated to more specific terms (19):
aebp1.L, aebp1.S, b3galt6.L, b3galt6.S, c1r.L, c1s.L, chst14.L, col1a1.L, col1a1.S, dse.L, dse.S, fkbp14.L, flna.L, flna.S, plod1.L, plod1.S, prdm5.L, znf469.L, znf469.S

Disease: Ehlers-Danlos syndrome
A collagen disease that is characterized by extremely flexible joints, elastic skin, and excessive bruising caused by a heritable defect in collagen synthesis, which leads to marked healing difficulties. EDS has five cardinal signs, which may be present to some degree in all of the subtypes. These five cardinal signs are skin fragility, blood vessel fragility, skin hyperelasticity, joint hypermobility, and characteristic subcutaneous nodules.
Identifier: DOID:13359
Synonyms: cutis elastica; cutis hyperelastica; Ehlers Danlos Disease; elastic skin
Parent terms: is a syndrome; is a vascular hemostatic disease; is a collagen disease; is a Skin Abnormalities; is a Genetic Skin Diseases
Child terms with annotated genes: Ehlers-Danlos syndrome spondylodysplastic type 2 (2); Ehlers-Danlos syndrome classic type 2 (2); Ehlers-Danlos syndrome cardiac valvular type (2); Ehlers-Danlos syndrome classic-like 1 (2); Ehlers-Danlos syndrome classic-like 2 (2); Ehlers-Danlos syndrome kyphoscoliotic type 1 (2); Ehlers-Danlos syndrome kyphoscoliotic type 2 (1); Ehlers-Danlos syndrome musculocontractural type 1 (1); Ehlers-Danlos syndrome musculocontractural type 2 (2); Ehlers-Danlos syndrome spondylodysplastic type 1 (2); Ehlers-Danlos syndrome spondylodysplastic type 3 (2); Ehlers-Danlos syndrome periodontal type 1 (1); Ehlers-Danlos syndrome periodontal type 2 (1); X-linked cardiac valvular dysplasia (2); Ehlers-Danlos syndrome classic type 1 (2); Ehlers-Danlos syndrome hypermobility type (2); Ehlers-Danlos Syndrome Type 4 (2); Ehlers-Danlos Syndrome Type 7 (6); Brittle Cornea Syndrome (3)
